Adenosine monophosphate deaminase (AMPD)
Therapeutic Target Database, literature-reported target

Gene: AMPD1; AMPD2; AMPD3
Synonyms: AMP deaminase
Class: Carbon-nitrogen hydrolase
Function: AMP deaminase plays a critical role in energy metabolism. Catalyzes the deamination of AMP to IMP and plays an important role in the purine nucleotide cycle.

Drugs by highest clinical status
Investigative: Coformycin (inhibitor)
